Organism: Mus musculus
Source: Mouse Genome Informatics, Mammalian Phenotype annotations of single-gene genotypes
Further genes annotated only to more specific terms: 1726

Genes whose perturbation gives this phenotype (26):
- Adamts9 (ADAM metallopeptidase with thrombospondin type 1 motif 9): Adamts9<tm1.2Apte>/Adamts9<tm1.2Apte> PMID:27297885
- Borcs6 (BLOC-1 related complex subunit 6): Borcs6<tm1.1(KOMP)Vlcg>/Borcs6<tm1.1(KOMP)Vlcg> PMID:35726782
- Brpf1 (bromodomain and PHD finger containing, 1): Brpf1<tm1b(EUCOMM)Wtsi>/Brpf1<tm1b(EUCOMM)Wtsi> PMID:24646517
- Casc3 (exon junction complex subunit): Casc3<tm1(KOMP)Vlcg>/Casc3<tm1(KOMP)Vlcg> PMID:27780844
- Cdk20 (cyclin dependent kinase 20): Cdk20<tm1a(KOMP)Wtsi>/Cdk20<tm1a(KOMP)Wtsi> PMID:28817564
- Colgalt1 (collagen beta(1-O)galactosyltransferase 1): Colgalt1<tm1.1Gpt>/Colgalt1<tm1.1Gpt> PMID:31759980
- Ddx24 (DEAD box helicase 24): Ddx24<Gt(RRK059)Byg>/Ddx24<Gt(RRK059)Byg> PMID:24204270
- Eif4b (eukaryotic translation initiation factor 4B): Eif4b<tm1.2Smoc>/Eif4b<tm1.2Smoc> PMID:34566982
- Exosc1 (exosome component 1): Exosc1<em1(IMPC)J>/Exosc1<em1(IMPC)J>
- Fdx1 (ferredoxin 1): Fdx1<tm1Xch>/Fdx1<tm1Xch> PMID:38251655
- Hacd2 (3-hydroxyacyl-CoA dehydratase 2): Hacd2<tm1b(EUCOMM)Hmgu>/Hacd2<tm1b(EUCOMM)Hmgu> PMID:36693621
- Immt (inner membrane protein, mitochondrial): Immt<Gt(AW0256)Wtsi>/Immt<Gt(AW0256)Wtsi> PMID:36974636
- Katnb1 (katanin p80 (WD40-containing) subunit B 1): Katnb1<tm1a(EUCOMM)Hmgu>/Katnb1<tm1a(EUCOMM)Hmgu> PMID:25521379
- Mirc20: Mirc20<tm1.1Blel>/Mirc20<tm1.1Blel> PMID:26212322
- Pax3 (paired box 3): Pax3<Rwa>/Pax3<Rwa> PMID:28043919
- Pofut2 (protein O-fucosyltransferase 2): Pofut2<tm2.2Bch>/Pofut2<tm2.2Bch> PMID:27297885
- Rab6a (RAB6A, member RAS oncogene family): Rab6a<tm1.2Ics>/Rab6a<tm1.2Ics> PMID:26641717
- Ranbp1 (RAN binding protein 1): Ranbp1<Gt(S17-6E1)1.1Sor>/Ranbp1<Gt(S17-6E1)1.1Sor> PMID:25452572
- Rn4.5s (4.5S RNA): Rn4.5s<tm1.1Shna>/Rn4.5s<tm1.1Shna> PMID:38096826
- Slc2a1 (solute carrier family 2 (facilitated glucose transporter), member 1): Slc2a1<Rgsc200>/Slc2a1<Rgsc200> PMID:31399478
- Smarce1 (SWI/SNF related BAF chromatin remodeling complex subunit E1): Smarce1<em1(IMPC)J>/Smarce1<em1(IMPC)J>
- Tmem41b (transmembrane protein 41B): Tmem41b<Gt(OST208407)Lex>/Tmem41b<Gt(OST208407)Lex> PMID:30352685
- Tnf (tumor necrosis factor): Tnf<em4Boui>/Tnf<em4Boui> PMID:33210082
- Uba1 (ubiquitin-like modifier activating enzyme 1): Uba1<em1Imat>/Y PMID:35440748
- Upf3a (UPF3 regulator of nonsense transcripts homolog A (yeast)): Upf3a<tm1.2Wilk>/Upf3a<tm1.2Wilk> PMID:27040500
- Usp39 (ubiquitin specific peptidase 39): Usp39<em1Imat>/Usp39<em1Imat> PMID:35440748

Phenotype: abnormal embryo morphology
any structural anomaly of an embryo
Identifier: MP:0014134
Parent terms: is a embryo phenotype
Child terms with annotated genes: abnormal embryo size (962); abnormal embryonic tissue morphology (1156); abnormal embryonic-extraembryonic boundary morphology (34); abnormal preimplantation embryo morphology (267)
